oridonin
Homo sapiens, Harmonizome dataset CTD Gene-Chemical Interactions

Link: http://ctdbase.org/detail.go?type=chem&acc=C011959
Set type: chemical
Association: gene-chemical associations by manual literature curation
Measurement: association by literature curation

Genes (8):
- IL10 (interleukin 10)
- PARP1 (poly(ADP-ribose) polymerase 1)
- BCL2 (BCL2 apoptosis regulator)
- IFNG (interferon gamma)
- HMOX1 (heme oxygenase 1)
- CASP3 (caspase 3)
- TGFB1 (transforming growth factor beta 1)
- IL2 (interleukin 2)
